Compound: PD148567
Species: Homo sapiens
Database: Probes & Drugs

Targets (11):
- NFKB1 (nuclear factor kappa B subunit 1): biochemical pActivity 5.74
- NPC1 (NPC intracellular cholesterol transporter 1): biochemical pActivity 6.1
- RORC (RAR related orphan receptor C): biochemical pActivity 4.75
- RAB9A (RAB9A, member RAS oncogene family): biochemical pActivity 5.55
- TP53 (tumor protein p53): biochemical pActivity 4.95
- FTL (ferritin light chain): biochemical pActivity 4.3
- LEF: biochemical pActivity 5.7
- AMPC: biochemical pActivity 4.05
- RELA (RELA proto-oncogene, NF-kB subunit): biochemical pActivity 5.74
- SMN1 (survival of motor neuron 1, telomeric): biochemical pActivity 4.9
- NFKB2 (nuclear factor kappa B subunit 2): biochemical pActivity 5.74
